# Hypergalactosemia

Organism: Homo sapiens
Source: Human Phenotype Ontology gene annotations

The concentration of galactose in the blood circulation is above the upper limit of normal.

Genes with this phenotype in their diseases (6):
- GALE (UDP-galactose-4-epimerase): thrombocytopenia 13, syndromic (OMIM:620776, 1/1); galactose epimerase deficiency (OMIM:230350, 1/1)
- SLC25A13 (solute carrier family 25 member 13): Neonatal intrahepatic cholestasis due to citrin deficiency (ORPHA:247598, very frequent)
- SLC2A2 (solute carrier family 2 member 2): glycogen storage disease due to GLUT2 deficiency (OMIM:227810, 1/3)
- GALM (galactose mutarotase): Galactose mutarotase deficiency (ORPHA:570422, very frequent); galactosemia 4 (OMIM:618881, 8/8)
- GALT (galactose-1-phosphate uridylyltransferase): classic galactosemia (OMIM:230400, 2/3)
- GALK1 (galactokinase 1): galactokinase deficiency (OMIM:230200); Galactokinase deficiency (ORPHA:79237, very frequent)

Genes in whose patients this phenotype was looked for and not seen (1):
- SKIC3 (SKI3 subunit of superkiller complex): trichohepatoenteric syndrome 1 (OMIM:222470, 0/2)

Identifier: HP:0012024
Synonyms: Elevated circulating galactose concentration; Elevated galactose concentration; Elevated galactose level; Elevated galactose level in blood; Increased galactose concentration; Increased galactose level
Parent terms: is a Abnormal circulating monosaccharide concentration
